Relations of Homo sapiens PABPN1 in MSigDB transcription factor motif sets, through Pathway Commons

PABPN1 has its expression controlled by ARNT; GTF2A1; GTF2A2; HNF4A; MEIS1; NF1; PBX1; RREB1; STAT1; TCF3; ZEB1.